Disease: familial benign fleck retina
Species: Rattus norvegicus
Database: Rat Genome Database disease ontology annotations
Description: A retinal disease characterized by a striking pattern of diffuse, yellow-white, fleck-like lesions extending to the far periphery of the retina but with no apparent visual or electrophysiologic deficits that has material basis in homozygous or compound heterozygous mutation in the PLA2G5 gene on chromosome 1p36.13.
Identifier: DOID:0111677
Synonyms: FAMILIAL BENIGN FLECKED RETINA; FRFB; PLA2G5-RELATED DISORDERS
Parent terms: is a autosomal recessive disease; is a retinal disease; is a Hereditary Eye Diseases
Evidence codes: ISO sequence orthology

Genes annotated directly (1):
- Pla2g5 (phospholipase A2, group V): ISO from CTD; ISO from OMIM; ISO from ClinVar PMID:22137173
